ZNF546 (zinc finger protein 546)
Homo sapiens, ChEA3 tissue library, brain

Content: genes co-expressed with the factor in samples of this tissue

Co-expressed genes (300):
TAAR1, RP11-338C15.2, RP11-351O1.3, RP11-139E19.2, GIMD1, OR10A5, EVPLL, RP11-54J7.2, RBMY1HP, ATP8A2P2, RP11-560B16.5, RPS3AP15, DAZL, MTND2P23, CTD-2517O10.5, RP11-810K23.10, ZNF876P, H4C15, RP11-62C3.8, RARRES2P3, HNRNPCP4, GAPDHP75, AC066692.3, RNFT1P3, AK4P3,
CCND3P1, RPL7L1P8, PATE1, PDE11A, HAUS2, CTB-25J19.1, FMO6P, SPATA17, PABPC1P6, SLC3A1, RP11-525G12.1, MIMS1, SULT6B1, AC006115.6, RP11-420K14.9, ABCB10P3, RP11-753E22.3, CLEC2D, RP4-733B9.1, CD226, HNRNPRP2, MSX2P1, NASP, GGNBP1, HNRNPA1P54,
RP11-589M4.2, SLX4IP, PLCE1, ZC3H8, AC007919.19, ZNG1C, GLULP4, WT1, RP11-757C15.4, RP5-994D16.11, ASB3, PER2, ARHGEF26, UBE2CP1, RP11-81M19.1, RPL21, HTN3, SRSF3, ZNF43, RSPO1, TMEM236, NUDT19P5, CFAP251, RPLP0P2, S1PR2,
GPR82, RNF151, ARL2BPP8, RP11-1030E3.2, RP11-200A13.3, SLC13A5, MTCO2P1, C2orf68, RETN, YPEL5P1, OCLN, RP11-191A15.1, MTCO2P32, SLC30A7, OR10S1, MTND3P9, RP11-932O9.3, RP11-15J23.1, RP11-438N5.4, RP11-312A15.1, RP11-665E10.3, LYZ, OR9Q2, RP11-170L9.1, TEX13A,
RP11-567B20.1, RPL39P28, RP11-438F14.10, RP11-693I21.1, TOR1AIP2, OR6M3P, RP5-905H7.4, NDUFB9P3, TRAJ37, THAP5, RP11-89A16.1, AC004062.2, PSMA3, RP11-424E7.5, RP11-222O23.1, RP5-837O21.8, RPS27P1, UBA52P9, RP11-15D14.2, TRAJ22, IGHVII-74-1, RP11-756D7.1, TRAJ12, RP5-1051D14.2, TRAJ9,
RP11-611O2.6, OR10J7P, TRAJ18, CTB-56J15.1, BTG3P1, RP11-657G5.2, RP11-325M4.2, RP11-359P18.2, SLC60A2P1, OSBPL9P5, RP11-484M3.5, RPL12P46, CCDC170, TRAJ20, RBMY2CP, RBMY2DP, BLM, RBMY2AP, AC010468.3, RP11-111F5.1, CTD-2230M5.1, ALDH7A1P4, RP11-876F14.2, PGBD4P5, MRPL57P1,
OR13C8, AC005040.3, RP11-360A9.3, RP6-166C19.14, SNRPGP20, AC009161.1, RP11-164O23.5, TRBV17, TRAJ14, OR4A50P, RP11-428F18.2, TRAJ21, USP17L10, RPEP5, RP11-814M22.2, USP9YP32, USP9YP7, RPP40P1, RP4-562D20.2, RP5-879K22.1, RP4-552O12.1, RP11-37O16.8, OR8U3, RBMX2P4, AC090955.5,
RP13-526J3.1, RP11-361A23.1, LSM1P2, RP11-583F24.6, USP9YP18, RP11-944L7.6, RP11-321E2.12, RP11-157B13.1, RP11-157B13.14, DNAAF11P1, RP11-354B3.1, RP11-341G2.3, RP11-767C6.1, RP11-573M3.4, RP11-686N4.1, OR5J7P, RPS27AP14, RP11-89M20.1, RP11-289E15.1, IGHV3OR16-15, RP11-12D5.6, GARIN3P1, UBE2V1P7, RP11-554L12.3, SCIN,
RP11-19H6.1, RP11-492L8.1, RP11-632K21.6, TRBV16, TTC19, OR5W2, NR1H5P, OR4A19P, OR10AK1P, GS1-115M3.4, COX6B1P6, PRAMEF30P, RP11-702M1.2, ELOCP14, ELOCP7, PIGQP1, RP11-697E23.1, RP11-312P21.2, RP11-524L6.3, RPS29P25, IGLV3-2, KSR1P1, RP11-569H17.1, RP1-90J4.2, OR8L1P,
IGHV3-29, CYP3A137P, IGLV7-35, AC091069.1, OR4B2P, RP11-183E24.1, ARRDC3, AL591704.9, KRTAP25-1, OR5T1, RP11-536P16.8, RP1-93L7.4, AC000111.5, RP11-715F10.6, AC137527.2, RP11-561G1.3, VN1R64P, MRPS18BP1, TRBJ1-4, POTEB2, RP1-169P22.2, RP5-964H19.4, RP11-468N14.4, GS1-466O4.5, CRIPTOP1,
RP11-373D7.1, RP11-419N10.6, PGBD4P1, PUDPP3, RP11-463J7.3, FTH1P6, USP9YP12, CTA-21C21.1, RP11-74M13.3, RP11-536C10.2, MTND4LP26, CDY14P, CDY23P, RP11-483E23.10, RP11-609L23.3, COX6CP18, GEMIN2P1, RP11-94P11.3, LRRC34P2, RP11-632K21.7, DEFB105B, RP11-432L12.1, TSPY12P, OR7G15P, RP11-405P11.1,
RP5-905H7.6, ABC12-47043100G14.2, RP11-719C20.1, SEPTIN14P24, RP11-73B8.3, RP11-485B17.5, CTD-2054H24.1, CDY17P, AC092601.1, RP11-1O2.2, AC010141.6, AC063979.1, TRAJ34, TRBV12-1, RPS29P28, MREGP1, MRPS17P5, KRTAP9-7, RP11-432M8.7, OR5AP1P, MTND1P7, ELOCP24, RP1-197J16.2, IGKV7-3, TRAJ28
